Transcription factor: CREM (cAMP responsive element modulator)
Species: Homo sapiens
Database: ChEA3 tissue library, colon
Content: genes co-expressed with the factor in samples of this tissue

Co-expressed genes (300):
ICAM1, PTGS2, NR4A3, C17orf107, SAMSN1, GPR183, TRAF1, ADPRH, SERPINB9, CYRIA, ZNF331, NR4A2, TMEM273, IL18BP, HLA-DPA1, MAP3K8, PLAUR, PRDM1, CCL4, CD83, CD80, SLAMF8, MMP19, EGR2, NFKBID,
RIPK2, CD1C, IL1B, BATF3, RNF144B, SLC43A3, PTPRE, CD1B, FCER1A, HAVCR2, CCL3L1, RP11-254B13.4, GPR132, GPR84, HLA-DPB1, CYSLTR2, CXCR4, IL4I1, ASTL, CSF1R, CLEC10A, NLRP3, CD1E, SLAMF7, PHACTR1,
NFKB1, CD86, HLA-DOA, CCL4L2, PFKFB3, RP11-34E5.4, SDS, OR52J1P, NINJ1, RP11-638I2.10, TMEM88, DSE, FPR3, IL10, CCL3, AC010733.5, RP11-12A2.1, KDM6B, RPL32P1, PSMD8P1, CH17-8C20.5, TIFAB, TTYH2, RASGEF1B, CLEC4F,
MPEG1, NFKBIA, GNA15, CD40, SEMA4A, NONOP2, DUSP10, TNFAIP3, RP11-470B22.1, IRAK2, OXCT2, KLF3P1, ATP8B4, G0S2, SFMBT2, FLT3, HLA-DQB1, C3AR1, OR5B21, PLA2G7, ELMO1, CCL3L3, LRRC8C, SNAI1, ZFP36,
GLA, RPS26P21, HLA-DMB, BHLHE40, BCL2A1, NFKBIE, ADA2, TAMALIN, ETV3, QRSL1P3, HLA-DMA, BACH1, ENTPD1, KRTAP4-2, RP11-925D8.3, OLR1, MRPL37P1, RP13-228J13.8, KMO, RPS23P8, HLA-DRA, VSIG4, LDLRAD4, LIPN, UVRAG,
C5orf58, USP36, SH2B3, CASS4, PRMT9, GCNT1P3, ARID5A, PDLIM1P4, RP11-456P18.2, HLA-DRB4, GPR137B, CCL22, CIITA, CCRL2, SCN4B, MTND1P5, MTND5P32, CXCL16, FCGR2C, IL10RA, DNAJB6, CTLA4, HLA-DPA2, SLED1, SELENOK,
ARSB, SWAP70, PNRC1, TNF, MTCYBP23, HLA-DQB2, SMOX, MTCYBP3, LY9, ZNF366, CRLF2, RNASE6, AGPAT4, BID, RAMP2, FAM110A, MYADM, RGS1, LCP2, YBX1P8, HPS3, CCR5, MTATP6P14, HGF, MRC1,
CAP2P1, ADGRE4P, NNMT, OR2T7, BTN2A2, EMILIN2, ZEB2, CD72, DOCK10, MTCO3P23, CSGALNACT2, KCTD9P1, S1PR3, CD4, DNAJC19P5, ZNF415P1, IL1RN, RBMS1P1, CLIC2, MTCO3P31, NANOGP4, CYLD, MEF2D, BACC1, CSF2RA,
CLEC9A, IL20, SNX29, THBD, NIPAL4, NFATC2, ADGRE2, AHR, C9orf72, RPS16P5, RP11-444K7.8, SRGN, LRRC37A15P, C10orf71, KBTBD8, RP11-404F10.6, DYRK3, RP11-404O13.4, NAMPT, AIF1, EOGT, MARK3P3, CD93, CXCL8, CEBPB,
TNFSF8, MTRNR2L11, HLA-DRB9, TPST2, TTC21A, RGL1, OR2B11, RP11-10L12.2, FXYD5, TAF13, NOS3, SLC9A9, MSC, RP11-95M15.2, CYTIP, C1orf162, STIM2, HAPLN3, MTCO1P4, TMEM150A, DNAI2, EIF4EP1, IRAK3, SPART, CLEC5A,
OR5M5P, TPP1, P2RY14, CNGA4, RAPGEF1, CXCL2, LATS2, CCN4, CD209, RP11-153M7.1, YBX1P1, RP11-61L23.2, PHACTR2P1, LRRC18, USP17L6P, MED29, GNGT2, CTD-2370N5.3, TDRD6, SDCBPP1, THAP2, TLR1, RNF122, DNASE1L3, EHD1,
ZNF267, NAMPTP1, PRDX4, ZC3HAV1, UBE2E2, ATP6V1F, KLHL6, STX11, ARL5B, MS4A7, DISC1, BCL6, CRIP2, RP1-319M7.2, SIGLEC12, SERPINB8, CD207, PMP22, MS4A4E, OR10J2P, HIVEP3, OR7E100P, ARHGEF6, IGKV3-20, CCDC88A
